microRNA set: GO0051015 actin filament binding
Species: Rattus norvegicus
Database: miEAA, miRWalk GO mature

microRNAs (16):
- rno-miR-139-5p
- rno-let-7e-5p
- rno-miR-290
- rno-miR-338-3p
- rno-miR-21-5p
- rno-miR-98-5p
- rno-miR-34a-5p
- rno-miR-320-3p
- rno-miR-382-5p
- rno-miR-485-5p
- rno-miR-29c-3p
- rno-let-7e
- rno-let-7a-5p
- rno-miR-293-5p
- rno-let-7b-5p
- rno-miR-204-5p
